PMC6547541-13059 2019 1713 MOESM2 ESM.xlsx-Clo DN-Unnamed 33
Homo sapiens, Enrichr library Rummagene signatures

Study: PMC6547541
Set type: gene sets mined from supplementary tables of open-access papers
Resource: https://rummagene.com/

Labelled down (96):
- TICAM1 (TIR domain containing adaptor molecule 1)
- RB1CC1 (RB1 inducible coiled-coil 1)
- SEMA4B (semaphorin 4B)
- PROSER1 (proline and serine rich 1)
- SPRED2 (sprouty related EVH1 domain containing 2)
- ZNF664 (zinc finger protein 664)
- GATC (glutamyl-tRNA amidotransferase subunit C)
- RPL39 (ribosomal protein L39)
- KDM2A (lysine demethylase 2A)
- IRAK1 (interleukin 1 receptor associated kinase 1)
- TMEM201 (transmembrane protein 201)
- UBXN8 (UBX domain protein 8)
- TBCD (tubulin folding cofactor D)
- SLC31A1 (solute carrier family 31 member 1)
- SYVN1 (synoviolin 1)
- POLD1 (DNA polymerase delta 1, catalytic subunit)
- MTA2 (metastasis associated 1 family member 2)
- ZNF362 (zinc finger protein 362)
- TCERG1 (transcription elongation regulator 1)
- MCM7 (minichromosome maintenance complex component 7)
- RPS6KB2 (ribosomal protein S6 kinase B2)
- PBX1 (PBX homeobox 1)
- SPTY2D1 (SPT2 chromatin protein domain containing 1)
- RAPGEF1 (Rap guanine nucleotide exchange factor 1)
- SLC35D2 (solute carrier family 35 member D2)
- OTUD7B (OTU deubiquitinase 7B)
- TTC23 (tetratricopeptide repeat domain 23)
- MRTFA (myocardin related transcription factor A)
- TOMM40L (translocase of outer mitochondrial membrane 40 like)
- SCAF1 (SR-related CTD associated factor 1)
- NME2 (NME/NM23 nucleoside diphosphate kinase 2)
- JOSD1 (Josephin domain containing 1)
- RPS2 (ribosomal protein S2)
- H1-0 (H1.0 linker histone)
- MMACHC (metabolism of cobalamin associated C)
- SLC25A16 (solute carrier family 25 member 16)
- MIDN (midnolin)
- STIM1 (stromal interaction molecule 1)
- NADK (NAD kinase)
- TTLL5 (tubulin tyrosine ligase like 5)
- PTK2B (protein tyrosine kinase 2 beta)
- TRIB2 (tribbles pseudokinase 2)
- NEK3 (NIMA related kinase 3)
- MCCC2 (methylcrotonyl-CoA carboxylase subunit 2)
- TRIM62 (tripartite motif containing 62)
- SLC25A19 (solute carrier family 25 member 19)
- HNRNPUL1 (heterogeneous nuclear ribonucleoprotein U like 1)
- RASL11A (RAS like family 11 member A)
- MLLT1 (MLLT1 super elongation complex subunit)
- SMPDL3B (sphingomyelin phosphodiesterase acid like 3B)
- MAPK7 (mitogen-activated protein kinase 7)
- IRF7 (interferon regulatory factor 7)
- ZNF384 (zinc finger protein 384)
- STOX1 (storkhead box 1)
- ZNF768 (zinc finger protein 768)
- SPAG9 (sperm associated antigen 9)
- PIGO (phosphatidylinositol glycan anchor biosynthesis class O)
- OSBPL7 (oxysterol binding protein like 7)
- SEMA4G (semaphorin 4G)
- SEC24B (SEC24 homolog B, COPII component)
- TAF1D (TATA-box binding protein associated factor, RNA polymerase I subunit D)
- NCOA2 (nuclear receptor coactivator 2)
- ZFAND3 (zinc finger AN1-type containing 3)
- TFE3 (transcription factor binding to IGHM enhancer 3)
- TOMM40 (translocase of outer mitochondrial membrane 40)
- RBPJ (recombination signal binding protein for immunoglobulin kappa J region)
- PEX26 (peroxisomal biogenesis factor 26)
- FBP1 (fructose-bisphosphatase 1)
- NME1-NME2 (NME1-NME2 readthrough)
- STX5 (syntaxin 5)
- PDSS2 (decaprenyl diphosphate synthase subunit 2)
- FYRD1 (FYRN and FYRC domains INO80 complex interactor 1)
- RNF144A (ring finger protein 144A)
- NOL6 (nucleolar protein 6)
- PCSK7 (proprotein convertase subtilisin/kexin type 7)
- RPS6KA4 (ribosomal protein S6 kinase A4)
- USP42 (ubiquitin specific peptidase 42)
- SETD1B (SET domain containing 1B, histone lysine methyltransferase)
- POLR3H (RNA polymerase III subunit H)
- PRKDC (protein kinase, DNA-activated, catalytic subunit)
- ZFHX3 (zinc finger homeobox 3)
- ZBTB16 (zinc finger and BTB domain containing 16)
- PIP5K1C (phosphatidylinositol-4-phosphate 5-kinase type 1 gamma)
- SLC2A8 (solute carrier family 2 member 8)
- TMEM129 (transmembrane protein 129, E3 ubiquitin ligase)
- SYMPK (symplekin scaffold protein)
- SH3BP5L (SH3 binding domain protein 5 like)
- SETMAR (SET and mariner transposase domain methyltransferase)
- SAMHD1 (SAM and HD domain containing deoxynucleoside triphosphate triphosphohydrolase 1)
- NET1 (neuroepithelial cell transforming 1)
- MTR (5-methyltetrahydrofolate-homocysteine methyltransferase)
- PTPA (protein phosphatase 2 phosphatase activator)
- POLR2H (RNA polymerase II, I and III subunit H)
- SPRY1 (sprouty RTK signaling antagonist 1)
- OTC (ornithine transcarbamylase)
- NME2P1 (NME2 pseudogene 1)
